Organism: Mus musculus
Source: TransmiR v3, ChIP-seq

Level 1: binding at a predicted promoter (29):
mmu-mir-101c, mmu-mir-106b, mmu-mir-12187, mmu-mir-12188, mmu-mir-12206, mmu-mir-187, mmu-mir-1945, mmu-mir-1970b, mmu-mir-21a, mmu-mir-23b, mmu-mir-24-1, mmu-mir-25, mmu-mir-27b, mmu-mir-339, mmu-mir-350, mmu-mir-5136, mmu-mir-5615-1, mmu-mir-5620, mmu-mir-688, mmu-mir-6921, mmu-mir-6922, mmu-mir-695, mmu-mir-7036a, mmu-mir-7065, mmu-mir-7088,
mmu-mir-7666, mmu-mir-7669, mmu-mir-8111, mmu-mir-93

Level 2: binding at a promoter supported by high-throughput data (62):
- mmu-mir-140
- mmu-mir-186
- mmu-mir-1896
- mmu-mir-1929
- mmu-mir-1930
- mmu-mir-1967
- mmu-mir-3060
- mmu-mir-3062
- mmu-mir-3066
- mmu-mir-3068
- mmu-mir-3084-1
- mmu-mir-3091
- mmu-mir-3094
- mmu-mir-3473d
- mmu-mir-3473g
- mmu-mir-383
- mmu-mir-423
- mmu-mir-5122
- mmu-mir-5131
- mmu-mir-5619
- mmu-mir-5621
- mmu-mir-5625
- mmu-mir-6371
- mmu-mir-6402
- mmu-mir-6516
- mmu-mir-6897
- mmu-mir-6900
- mmu-mir-6905
- mmu-mir-6907
- mmu-mir-6913
- mmu-mir-6933
- mmu-mir-6936
- mmu-mir-6942
- mmu-mir-6947
- mmu-mir-6958
- mmu-mir-6966
- mmu-mir-697
- mmu-mir-6970
- mmu-mir-6971
- mmu-mir-6984
- mmu-mir-6986
- mmu-mir-6987
- mmu-mir-6998
- mmu-mir-7002
- mmu-mir-7026
- mmu-mir-7027
- mmu-mir-7028
- mmu-mir-7029
- mmu-mir-7033
- mmu-mir-7037
- mmu-mir-7059
- mmu-mir-7068
- mmu-mir-7069
- mmu-mir-7070
- mmu-mir-719
- mmu-mir-7648
- mmu-mir-7651
- mmu-mir-7654
- mmu-mir-7663
- mmu-mir-7674
- mmu-mir-8092
- mmu-mir-8103

Transcription factor: Kansl3 (KAT8 regulatory NSL complex subunit 3)
